EEF2K (Homo sapiens): relations recorded in curated interaction databases

EEF2K interacts with AARS1 (BioGRID) [PMID 22863883]; ACACA (IntAct/BioGRID) [PMID 23455922]; ACADVL (IntAct/BioGRID) [PMID 18337751]; ACTR2 (BioGRID) [PMID 22863883]; AGO2 (BioGRID) [PMID 29955039]; ALB (IntAct/BioGRID) [PMID 18337751]; ARL8B (BioGRID) [PMID 35844135]; BICD1 (BioGRID) [PMID 28718761]; BRAP (BioGRID) [PMID 25820252]; BTRC (IntAct/BioGRID) [PMID 22669845, 23455922, 23640883, 25900982]; CALCRL (HPRD) [PMID 11500364]; CALR (BioGRID) [PMID 22863883]; CALU (BioGRID) [PMID 22863883]; CCNB1 (IntAct) [PMID 18337751]; CDK1 (IntAct/BioGRID) [PMID 18337751]; CLTCL1 (BioGRID) [PMID 33961781]; CNOT1 (IntAct/BioGRID) [PMID 32707033]; DENR (IntAct/BioGRID) [PMID 18337751]; DHRS2 (HPRD) [PMID 11500364]; DPP9 (BioGRID) [PMID 22863883]; DUS3L (BioGRID) [PMID 22863883]; EEF2 (BioGRID/HPRD) [PMID 8386634, 22669845]; EIF4A3 (IntAct/BioGRID) [PMID 18337751]; ELAVL1 (BioGRID) [PMID 19322201]; EPB41 (IntAct/BioGRID) [PMID 32707033, 33961781].
EEF2K interacts with EPB41L1 (IntAct/BioGRID) [PMID 32707033, 33961781]; EPB41L3 (IntAct/BioGRID) [PMID 32707033, 33961781]; EZR (IntAct/BioGRID) [PMID 29568061]; FBXW11 (IntAct/BioGRID) [PMID 22669845, 23455922, 23640883, 25332235, 25515538, 25609649 and 1 more]; FKBP6 (IntAct/BioGRID) [PMID 26186194, 28514442, 33961781]; HSPA12B (BioGRID) [PMID 33957083, 33961781]; LRRFIP1 (BioGRID) [PMID 35831314]; MAPK11 (HPRD) [PMID 12171600]; MAPK12 (HPRD) [PMID 12171600]; MAPK13 (HPRD) [PMID 11500363]; MAPK14 (HPRD) [PMID 12171600]; MAPK8 (HPRD) [PMID 12171600]; MAPK9 (HPRD) [PMID 12171600]; MAPKAPK2 (HPRD) [PMID 12171600]; MAPKAPK3 (HPRD) [PMID 12171600]; MAPKAPK5 (HPRD) [PMID 12171600]; METAP2 (IntAct/BioGRID) [PMID 18337751]; OSGEP (BioGRID) [PMID 22863883]; PA2G4 (IntAct/BioGRID) [PMID 18337751]; PANK4 (BioGRID) [PMID 22863883]; PFN1 (BioGRID) [PMID 34079125]; PRKAA1 (HPRD) [PMID 11500364]; PRKAA2 (HPRD) [PMID 11500364]; PRKACA (HPRD) [PMID 11500364]; PRKAR1B (BioGRID) [PMID 22863883].
EEF2K interacts with PTPRA (IntAct/BioGRID) [PMID 32707033]; RAE1 (IntAct/BioGRID) [PMID 23455922]; RANGAP1 (BioGRID) [PMID 22863883]; RBP1 (BioGRID) [PMID 33961781]; RPS6KA1 (IntAct/BioGRID/HPRD) [PMID 11500364]; RPS6KB1 (BioGRID) [PMID 11500364]; RPS6KB2 (IntAct) [PMID 11500364]; SKP1 (BioGRID) [PMID 22669845]; SLFN11 (BioGRID) [PMID 33536335]; SMPD2 (IntAct/BioGRID) [PMID 32707033]; SPRR1B (BioGRID) [PMID 33961781]; SRP14 (IntAct/BioGRID) [PMID 23455922]; SRP9 (IntAct/BioGRID) [PMID 23455922]; THG1L (BioGRID) [PMID 22863883]; TP53RK (BioGRID) [PMID 22863883]; TRIM67 (BioGRID) [PMID 36215168]; TULP3 (BioGRID) [PMID 33187986]; UBE3C (BioGRID) [PMID 22863883]; WDFY3 (IntAct/BioGRID) [PMID 23455922]; XPO1 (BioGRID) [PMID 26673895].